Organism: Homo sapiens
Source: Harmonizome dataset CORUM Protein Complexes
Set type: protein complex
Association: protein-protein complex associations from curated complexes
Measurement: association by literature curation

Genes (14):
MED23, MED6, MED16, MED7, MED17, MED13, MED1, MED24, RXRB, VDR, MED12, MED4, MED26, MED14

Set: DRIP complex
Link: http://mips.helmholtz-muenchen.de/genre/proj/corum/complexdetails.html?id=548
